# intestine (part 4 of 9)

Organism: Caenorhabditis elegans
Source: WormBase anatomy annotations
Further genes annotated only to more specific terms: 619

A chain of very large cuboidal cells forming a wide central lumen in which food arrives from the posterior pharynx, is digested, and from which waste products proceed to the rectum.  Intestinal rings form in groups of two and four cells surrounding the common lumen; thus the epithelium is only one cell deep at any point, with neighboring cells firmly secured to their neighbors by apical adherens junctions.  These cells have very large nuclei and many large vacuoles, yolk granules, and other inclusions; the latter increase in number and electron density as the animal ages.

Genes expressed here, continued:
- F38A1.8 (SRP54-type proteins GTP-binding domain-containing protein): WBPaper00006525 | enriched, WBPaper00026980; WBPaper00029359
- C50B8.6: enriched, WBPaper00050990; WBPaper00051039; WBPaper00065841
- mnk-1: WBPaper00046636
- lys-8: WBPaper00003859; WBPaper00005382; WBPaper00029438 | enriched, WBPaper00026980; WBPaper00037950; WBPaper00049334; 2 more | uncertain, WBPaper00005281
- gstk-1 (Glutathione S-transferase kappa 1): WBPaper00035091 | enriched, WBPaper00026980; WBPaper00037950; WBPaper00065841
- psa-3: enriched, WBPaper00037950; WBPaper00050990; WBPaper00061340 | partial, WBPaper00027741
- C16B8.3: enriched, WBPaper00026980; WBPaper00037950; WBPaper00040985; 4 more
- C17E4.2: WBPaper00042170
- nhr-1: WBPaper00066710
- hsp-4: WBPaper00006525; WBPaper00027660; WBPaper00031857; 1 more | enriched, WBPaper00026980
- crt-1: WBPaper00004858; WBPaper00004880; WBPaper00030877
- rab-39 (Ras-related protein rab-39): WBPaper00044287 | enriched, WBPaper00026980
- aha-1: WBPaper00041419; WBPaper00004762 | enriched, WBPaper00029359; WBPaper00046338
- lin-22: WBPaper00053295 | enriched, WBPaper00037950
- cyp-29A2 (Cytochrome P450): WBPaper00006525 | enriched, WBPaper00050990; WBPaper00051039; WBPaper00061340
- skat-1: WBPaper00044433 | enriched, WBPaper00050990
- clec-36: enriched, WBPaper00037950; WBPaper00049334; WBPaper00050990; 1 more
- swt-6: enriched, WBPaper00037950; WBPaper00049334; WBPaper00050990; 1 more
- pmk-3 (Mitogen-activated protein kinase pmk-3;mitogen-activated protein kinase): WBPaper00005203 | enriched, WBPaper00051039
- faah-2: enriched, WBPaper00026980; WBPaper00040985; WBPaper00050990; 1 more
- F09C8.1: WBPaper00003859 | enriched, WBPaper00037950; WBPaper00049334; WBPaper00051039; 1 more
- C29F3.7: enriched, WBPaper00037950; WBPaper00049334; WBPaper00051039; 1 more
- dhhc-10: WBPaper00029055 | enriched, WBPaper00046338; WBPaper00051039
- T16G12.8: enriched, WBPaper00037950; WBPaper00050990; WBPaper00061340
- wee-1.3: WBPaper00045850
- vps-45: WBPaper00029049
- smk-1: WBPaper00027157
- Y105C5B.15: enriched, WBPaper00037950; WBPaper00049334; WBPaper00050990; 2 more
- acbp-4: WBPaper00038378 | enriched, WBPaper00050990
- rig-3
- C46H11.2: WBPaper00003859 | enriched, WBPaper00037950; WBPaper00051039
- nhr-208 (Nuclear Hormone Receptor family): WBPaper00029055; WBPaper00036257
- clec-86: enriched, WBPaper00026980; WBPaper00037950; WBPaper00050990; 1 more
- acp-5: enriched, WBPaper00037950; WBPaper00040985; WBPaper00049334; 2 more
- nrfl-1: WBPaper00006525; WBPaper00041455; WBPaper00055646 | enriched, WBPaper00026980; WBPaper00029359; WBPaper00037950; 1 more
- acdh-1: WBPaper00036254; WBPaper00048645; WBPaper00051524; 1 more | enriched, WBPaper00026980; WBPaper00051039; WBPaper00061340; 1 more
- cyd-1: partial, WBPaper00003752
- dbt-1: WBPaper00048986
- fmo-2 (Flavin-containing monooxygenase): WBPaper00025133; WBPaper00053798; WBPaper00062603 | enriched, WBPaper00049334; WBPaper00050990; WBPaper00061340 | partial, WBPaper00061405
- agr-1: WBPaper00006525 | partial, WBPaper00030960
- paqr-2: enriched, WBPaper00026980 | uncertain, WBPaper00039827
- wht-2: WBPaper00006525 | enriched, WBPaper00029359; WBPaper00037950; WBPaper00061340
- lgg-1: WBPaper00006525; WBPaper00006070; WBPaper00038444; 3 more | enriched, WBPaper00026980
- svh-2: WBPaper00005281; WBPaper00040839 | enriched, WBPaper00051039
- nhr-116: enriched, WBPaper00040985; WBPaper00046338
- F58B4.5: enriched, WBPaper00026980; WBPaper00037950; WBPaper00049334; 4 more
- C25E10.8: WBPaper00026980 | enriched, WBPaper00026980
- mig-6: WBPaper00033006; WBPaper00037071 | enriched, WBPaper00029359
- catp-5: WBPaper00035239 | enriched, WBPaper00050990; WBPaper00051039; WBPaper00051245; 1 more
- nep-22: enriched, WBPaper00026980; WBPaper00037950; WBPaper00040985; 3 more
- magi-1 (Guanylate kinase;Membrane-associated guanylate kinase, WW and PDZ domain-containing protein 2;PDZ domain-containing protein): WBPaper00032939; WBPaper00037755
- lys-7: WBPaper00005382; WBPaper00029438; WBPaper00041915 | enriched, WBPaper00026980; WBPaper00037950; WBPaper00051039; 1 more
- B0035.13: enriched, WBPaper00037950; WBPaper00040985; WBPaper00065841
- pgp-2: WBPaper00006525; WBPaper00028970 | enriched, WBPaper00026980; WBPaper00037950; WBPaper00061340
- tsp-12 (Tetraspanin-12): WBPaper00050625
- manf-1: WBPaper00053758; WBPaper00055101
- sip-1: WBPaper00056737 | enriched, WBPaper00026980
- pdhk-2: WBPaper00026667; WBPaper00041342
- C04F5.8: WBPaper00005281 | enriched, WBPaper00050990
- adh-1: WBPaper00041915; WBPaper00065237 | enriched, WBPaper00026980; WBPaper00037950; WBPaper00040985
- mafr-1: WBPaper00046188
- slc-46A: WBPaper00029055 | enriched, WBPaper00029359; WBPaper00040985; WBPaper00050990
- gst-42: WBPaper00026980 | enriched, WBPaper00026980; WBPaper00029359; WBPaper00037950; 1 more
- mthf-1: WBPaper00006525; WBPaper00054627
- mak-1: WBPaper00006525; WBPaper00046636 | enriched, WBPaper00026980; WBPaper00029359; WBPaper00040985
- F55B11.4: enriched, WBPaper00037950; WBPaper00046338; WBPaper00049334; 2 more
- H10E21.1: WBPaper00005281 | enriched, WBPaper00037950; WBPaper00050990
- ins-6: WBPaper00042184 | partial, WBPaper00042184; WBPaper00045617
- math-14: enriched, WBPaper00026980; WBPaper00037950; WBPaper00049334; 1 more
- ugt-12: enriched, WBPaper00026980; WBPaper00051039; WBPaper00061340
- gst-10: WBPaper00006525 | enriched, WBPaper00029359; WBPaper00049334; WBPaper00051039; 2 more
- F10C2.5: WBPaper00062528
- rml-1: WBPaper00006525; WBPaper00038444 | enriched, WBPaper00029359; WBPaper00037950
- tsp-21: WBPaper00046810
- acox-1.4: WBPaper00031914; WBPaper00031915 | enriched, WBPaper00050990; WBPaper00051039; WBPaper00065841
- nhr-212: enriched, WBPaper00026980; WBPaper00046338; WBPaper00050990; 1 more
- bcf-1: enriched, WBPaper00028802; WBPaper00037950; WBPaper00051039; 1 more | partial, WBPaper00044159
- pash-1: WBPaper00044287 | enriched, WBPaper00050990
- nhr-137: WBPaper00041419; WBPaper00029055 | enriched, WBPaper00026980; WBPaper00037950; WBPaper00040985; 2 more
- inf-1: WBPaper00002044
- ehbp-1: WBPaper00036404 | enriched, WBPaper00040985
- asm-1: WBPaper00006525 | enriched, WBPaper00026980; WBPaper00061340
- set-16 (PHD-type domain-containing protein): WBPaper00006525; WBPaper00054298 | enriched, WBPaper00029359
- pabp-2: WBPaper00006525 | enriched, WBPaper00026980; WBPaper00029359
- asp-17: WBPaper00054192 | enriched, WBPaper00037950; WBPaper00049334; WBPaper00051039
- hsp-16.48: WBPaper00001497
- pezo-1: WBPaper00062438
- icl-1: WBPaper00049478 | enriched, WBPaper00026980; WBPaper00037950
- lpd-3: WBPaper00005707
- aak-2: WBPaper00031692; WBPaper00032396; WBPaper00041788; 2 more | partial, WBPaper00044832
- vha-6: WBPaper00004601; WBPaper00004842; WBPaper00051450 | enriched, WBPaper00026980; WBPaper00037950; WBPaper00051039; 1 more
- nca-2: WBPaper00030757
- tag-244: WBPaper00006525 | enriched, WBPaper00037950; WBPaper00050990; WBPaper00051039
- C32H11.4: enriched, WBPaper00037950; WBPaper00049334; WBPaper00050990; 2 more
- lea-1: WBPaper00062379
- ant-1.1: WBPaper00031899; WBPaper00033159 | enriched, WBPaper00061651
- C46H11.6 (PDZ domain-containing protein): WBPaper00028849
- inx-15: WBPaper00034741 | enriched, WBPaper00037950; WBPaper00040985; WBPaper00051039; 2 more
- pacs-1: WBPaper00026667 | enriched, WBPaper00061340
- F14B8.6: enriched, WBPaper00026980; WBPaper00037950; WBPaper00049334; 2 more
- nhr-53: enriched, WBPaper00037950; WBPaper00046338; WBPaper00050990
- asd-1: WBPaper00031074
- M176.4: WBPaper00006525; WBPaper00038444 | enriched, WBPaper00026980; WBPaper00049334; WBPaper00051039
- C50B6.7: enriched, WBPaper00028802; WBPaper00029359; WBPaper00049334; 1 more | partial, WBPaper00006525
- unc-50: WBPaper00031010
- ntfc-1: WBPaper00006525 | enriched, WBPaper00040985; WBPaper00051039
- zipt-2.3 (Zinc transporter ZIP3): WBPaper00056586 | enriched, WBPaper00050990; WBPaper00051039
- fln-2: WBPaper00039984
- ctsa-1.2: WBPaper00034649 | enriched, WBPaper00037950; WBPaper00049334; WBPaper00051039; 1 more
- mir-83: WBPaper00032329; WBPaper00053778; WBPaper00055950; 1 more
- gpx-1: WBPaper00006525 | enriched, WBPaper00026980; WBPaper00037950; WBPaper00050990
- vit-2: WBPaper00001864; WBPaper00003831 | enriched, WBPaper00026980; WBPaper00040985; WBPaper00051039; 1 more
- sma-4: enriched, WBPaper00026980; WBPaper00046338; WBPaper00051039 | partial, WBPaper00029055
- K01A2.3 (pseudo): WBPaper00003859; WBPaper00038444
- cnp-2 (Calcineurin-interacting protein 2): WBPaper00031989
- K10D11.3: enriched, WBPaper00037950; WBPaper00049334; WBPaper00050990; 1 more
- F13B12.2: enriched, WBPaper00026980; WBPaper00037950; WBPaper00040985; 2 more
- rab-8 (Ras-related protein Rab-8A): WBPaper00038154 | enriched, WBPaper00026980
- vps-22: WBPaper00060118 | enriched, WBPaper00026980
- ppk-3: WBPaper00006525; WBPaper00027709
- rsp-1: partial, WBPaper00001821
- srp-3: partial, WBPaper00027205
- unc-62 (Homeobox protein unc-62): WBPaper00042092; WBPaper00042262 | uncertain, WBPaper00042262
- kri-1: WBPaper00027158
- unc-14: WBPaper00051289; WBPaper00053027
- pmt-2 (Phosphoethanolamine N-methyltransferase 2): enriched, WBPaper00051039; WBPaper00061651
- cyn-8: WBPaper00003528
- pgph-2: enriched, WBPaper00026980; WBPaper00029359; WBPaper00037950; 1 more
- rgs-8.1: WBPaper00053550
- tag-196: enriched, WBPaper00026980 | partial, WBPaper00006525
- fbxa-14: enriched, WBPaper00026980; WBPaper00037950; WBPaper00040985; 5 more
- atf-7: WBPaper00042262
- raga-1: WBPaper00036348 | enriched, WBPaper00026980
- dpy-22: WBPaper00005281 | enriched, WBPaper00029359
- glb-5: partial, WBPaper00032998
- pab-1: WBPaper00051223
- K11H12.7: uncertain, WBPaper00036040
- vrk-1 (Serine/threonine-protein kinase VRK1): WBPaper00006525; WBPaper00028914; WBPaper00060273
- Y69H2.9: enriched, WBPaper00037950; WBPaper00050990; WBPaper00051039; 2 more
- T21H3.1: WBPaper00006525; WBPaper00028802 | enriched, WBPaper00026980; WBPaper00028802; WBPaper00029359; 4 more
- alr-1: enriched, WBPaper00046338 | partial, WBPaper00026656
- zfp-1: WBPaper00005281 | enriched, WBPaper00026980
- abts-4: WBPaper00006525; WBPaper00025075 | enriched, WBPaper00029359
- lipl-1: enriched, WBPaper00040985; WBPaper00049334 | partial, WBPaper00006525
- prp-40: WBPaper00061804 | enriched, WBPaper00026980
- spc-1: WBPaper00005321
- sti-1: WBPaper00006525; WBPaper00033208; WBPaper00034672
- ztf-22: WBPaper00029055 | enriched, WBPaper00040985
- tmem-189: WBPaper00006525 | enriched, WBPaper00040985; WBPaper00051039
- lgg-2 (Protein lgg;Protein lgg-2): WBPaper00036347 | enriched, WBPaper00026980
- cyp-35A5: WBPaper00037704 | enriched, WBPaper00037950; WBPaper00049334; WBPaper00051039; 1 more
- F21D5.3: enriched, WBPaper00026980; WBPaper00037950; WBPaper00040985; 1 more
- F08G12.1: WBPaper00006525; WBPaper00030839; WBPaper00031532
- ufl-1 (E3 UFM1-protein ligase 1 homolog): WBPaper00042074
- Y113G7B.14: enriched, WBPaper00037950; WBPaper00049334; WBPaper00051039; 1 more
- irk-2: partial, WBPaper00040701
- din-1: WBPaper00024451 | enriched, WBPaper00040985
- ant-1.2: WBPaper00031899
- mig-10: WBPaper00006525; WBPaper00027185; WBPaper00041797 | enriched, WBPaper00029359
- hsp-16.1 (Heat shock protein Hsp-16.1/Hsp-16.11): WBPaper00001497 | enriched, WBPaper00026980
- gsto-2: WBPaper00031184
- rpl-9: enriched, WBPaper00026980 | partial, WBPaper00006525
- top-1 (DNA topoisomerase 1): WBPaper00004689; WBPaper00040927
- lim-7: enriched, WBPaper00029359 | partial, WBPaper00029055
- cki-2: WBPaper00034720
- eat-4 (Major facilitator superfamily (MFS) profile domain-containing protein;putative vesicular glutamate transporter eat-4): WBPaper00006525; WBPaper00003349 | partial, WBPaper00060815
- Y14H12A.1: enriched, WBPaper00037950; WBPaper00049334; WBPaper00050990; 1 more
- tmem-39: WBPaper00060994
- F42G2.2: enriched, WBPaper00037950; WBPaper00049334; WBPaper00050990; 1 more
- cul-4: WBPaper00005912
- F52E1.14: enriched, WBPaper00026980; WBPaper00037950; WBPaper00049334; 2 more
- gpa-12: WBPaper00006266
- C17G10.1: WBPaper00006525 | enriched, WBPaper00026980; WBPaper00050990
- daf-36: WBPaper00027186 | enriched, WBPaper00037950; WBPaper00049334; WBPaper00050990; 1 more
- lips-6: WBPaper00049785
- klu-2: enriched, WBPaper00037950; WBPaper00040985; WBPaper00049334
- dmd-3: WBPaper00066894 | partial, WBPaper00031953
- cex-1: WBPaper00006525 | enriched, WBPaper00026980; WBPaper00050990
- rpn-6.1: partial, WBPaper00041480
- sec-6: WBPaper00040841 | enriched, WBPaper00040985
- mes-2: WBPaper00003144
- fust-1 (RNA-binding protein FUS): WBPaper00006525; WBPaper00049590 | enriched, WBPaper00026980
- nhr-55: enriched, WBPaper00046338; WBPaper00051039
- umps-1: WBPaper00035098; WBPaper00035924 | enriched, WBPaper00037950
- stdh-1: WBPaper00006525; WBPaper00041915
- crim-1: enriched, WBPaper00051039 | partial, WBPaper00031016
- fmo-5: WBPaper00025133; WBPaper00052994
- sacy-1 (RNA helicase): WBPaper00049554
- suro-1 (Putative carboxypeptidase suro-1): enriched, WBPaper00026980; WBPaper00040985 | partial, WBPaper00037824
- lin-31: WBPaper00006525 | partial, WBPaper00029055
- Y56A3A.7: WBPaper00036050
- K12C11.3 (Copper transport protein;Copper transporter): enriched, WBPaper00037950; WBPaper00049334; WBPaper00050990; 3 more
- mom-5: enriched, WBPaper00040985 | partial, WBPaper00028754
- hmp-2: WBPaper00041419 | enriched, WBPaper00050990
- ttr-40: enriched, WBPaper00026980; WBPaper00037950; WBPaper00049334; 1 more
- wdr-62 (Cep57 centrosome microtubule-binding domain-containing protein;Protein kinase domain-containing protein;WD Repeat protein;WD_REPEATS_REGION domain-containing protein): WBPaper00061648
- haf-4 (ABC-type antigen peptide transporter): WBPaper00006525; WBPaper00024561; WBPaper00033097 | enriched, WBPaper00029359; WBPaper00037950; WBPaper00040985; 1 more
- hphd-1: WBPaper00006525 | enriched, WBPaper00026980; WBPaper00029359; WBPaper00037950; 3 more
- F01D5.3: enriched, WBPaper00037950; WBPaper00049334; WBPaper00050990; 1 more
- skr-1: WBPaper00050332 | enriched, WBPaper00026980
- ptps-1 (Putative 6-pyruvoyl tetrahydrobiopterin synthase): enriched, WBPaper00026980; WBPaper00049334; WBPaper00050990 | partial, WBPaper00046585
- pud-3: enriched, WBPaper00037950; WBPaper00065841 | partial, WBPaper00042533
- eat-17: WBPaper00042474
- ugt-1: enriched, WBPaper00026980; WBPaper00037950; WBPaper00049334; 3 more
- mek-1: WBPaper00004381; WBPaper00032209
- pha-2: WBPaper00024328 | partial, WBPaper00024328
- M01A8.1: enriched, WBPaper00040985; WBPaper00051039; WBPaper00065841
- sqv-4: WBPaper00005541
- lin-52 (Protein lin-52): WBPaper00031532
- ipla-1: WBPaper00006525; WBPaper00031898 | enriched, WBPaper00029359
- phb-1: WBPaper00035277
- T26E3.4: partial, WBPaper00036040
- ham-1: WBPaper00041419
- ncx-7: WBPaper00043925 | enriched, WBPaper00037950; WBPaper00040985; WBPaper00049334; 1 more
- nurf-1: WBPaper00042262 | enriched, WBPaper00040985
- F25B5.6: WBPaper00006525 | enriched, WBPaper00029359; WBPaper00037950
- rhy-1 (Regulator of hypoxia-inducible factor 1): WBPaper00028496 | enriched, WBPaper00026980; WBPaper00040985
- M01H9.3: enriched, WBPaper00026980; WBPaper00061340
- sut-2: WBPaper00032979
- argk-1: WBPaper00049290 | enriched, WBPaper00026980; WBPaper00037950; WBPaper00050990; 1 more
- sma-9: WBPaper00041419; WBPaper00006346
- ncr-1: WBPaper00024550 | enriched, WBPaper00040985; WBPaper00051039
- phm-2: WBPaper00056538
- lin-41: WBPaper00027076 | enriched, WBPaper00046338
- unc-30: enriched, WBPaper00046338 | partial, WBPaper00029055 | uncertain, WBPaper00029055
- cam-1: WBPaper00003653 | partial, WBPaper00003851
- ZC506.1: WBPaper00062528 | enriched, WBPaper00029359
- lrk-1: WBPaper00029175
- trap-2: WBPaper00048645 | enriched, WBPaper00026980; WBPaper00029359; WBPaper00037950; 2 more
- mab-5: partial, WBPaper00001492; WBPaper00029055
- set-4: WBPaper00054298 | enriched, WBPaper00026980; WBPaper00050990
- ndg-4: WBPaper00003655; WBPaper00044527 | enriched, WBPaper00037950; WBPaper00040985; WBPaper00049334; 2 more
- sta-2: WBPaper00038424
- F41E6.5: WBPaper00006525 | enriched, WBPaper00026980; WBPaper00051039; WBPaper00061340
- frm-1: WBPaper00038274
- lin-66: WBPaper00005480
- duxl-1: WBPaper00006525; WBPaper00041419 | enriched, WBPaper00037950; WBPaper00046338
- sgk-1: WBPaper00013413; WBPaper00047001; WBPaper00051289 | enriched, WBPaper00037950; WBPaper00049334; WBPaper00050990; 3 more
- R02D5.3: enriched, WBPaper00037950; WBPaper00050990; WBPaper00051039; 2 more
- hrg-3: enriched, WBPaper00026980; WBPaper00037950; WBPaper00051039; 1 more
- atp-2: WBPaper00006525 | enriched, WBPaper00028802
- lpr-1: enriched, WBPaper00040985; WBPaper00049334
- angl-1: WBPaper00050558 | enriched, WBPaper00050990
- oatr-1: WBPaper00006525 | enriched, WBPaper00026980; WBPaper00029359; WBPaper00040985
- spp-8: enriched, WBPaper00028802; WBPaper00037950; WBPaper00049334; 2 more | partial, WBPaper00060006
- ifo-1: WBPaper00040999 | enriched, WBPaper00037950; WBPaper00051039; WBPaper00065841
- png-1: WBPaper00006525; WBPaper00035880 | enriched, WBPaper00026980
- ech-4: WBPaper00038378 | enriched, WBPaper00037950
- Y43C5A.2 (Fibrinogen C-terminal domain-containing protein): enriched, WBPaper00026980; WBPaper00037950; WBPaper00051039; 1 more
- Y51H4A.24: enriched, WBPaper00040985; WBPaper00065841
- pgp-6: WBPaper00006525; WBPaper00024561 | enriched, WBPaper00049334 | partial, WBPaper00024561
- xbp-1: WBPaper00027758 | enriched, WBPaper00026980
- rsks-1: WBPaper00058922
- C55B7.3: enriched, WBPaper00026980; WBPaper00051039; WBPaper00061340
- eppl-1: WBPaper00053550 | enriched, WBPaper00026980; WBPaper00040985; WBPaper00061340
- gbh-1: enriched, WBPaper00026980; WBPaper00037950; WBPaper00050990; 1 more
- let-522: enriched, WBPaper00037950; WBPaper00040985; WBPaper00051039; 1 more
- uev-1: WBPaper00037956 | enriched, WBPaper00026980
- hpd-1: WBPaper00006525; WBPaper00031468 | enriched, WBPaper00026980; WBPaper00029359; WBPaper00040985; 1 more
- end-3: WBPaper00031534; WBPaper00031983
- cacn-1: WBPaper00035978
- Y41D4B.17: enriched, WBPaper00026980; WBPaper00037950; WBPaper00050990; 1 more
- ckr-1: WBPaper00062494
- hex-3: WBPaper00030867
- catp-8: WBPaper00060223; WBPaper00061583
- tax-2: WBPaper00006525 | partial, WBPaper00060815
- ztf-18: WBPaper00005281 | enriched, WBPaper00037950; WBPaper00046338; WBPaper00050990 | partial, WBPaper00029055
- dif-1: WBPaper00002188 | enriched, WBPaper00026980; WBPaper00037950; WBPaper00061340
- ssup-72: WBPaper00048853
- fmo-1 (Flavin-containing monooxygenase): WBPaper00006525; WBPaper00025133 | enriched, WBPaper00026980; WBPaper00029359; WBPaper00037950; 2 more
- mom-2: WBPaper00028436 | enriched, WBPaper00026980
- Y62H9A.15: enriched, WBPaper00037950; WBPaper00050990; WBPaper00051039; 1 more
- cdc-25.2: WBPaper00006525; WBPaper00049492
- F56D5.6: enriched, WBPaper00026980; WBPaper00037950; WBPaper00051039; 1 more
- hsp-60: WBPaper00050899
- twk-23: enriched, WBPaper00050990 | partial, WBPaper00004644
- fbxa-19: enriched, WBPaper00026980; WBPaper00037950; WBPaper00049334; 2 more
- figo-1: WBPaper00026667 | enriched, WBPaper00050990
- F13A2.4: WBPaper00026667
- mir-238: WBPaper00032329; WBPaper00066207
- dop-1: WBPaper00049635
- vpr-1: WBPaper00040690
- nlp-27: WBPaper00004975 | enriched, WBPaper00026980
- exc-9: WBPaper00031650
- asp-13: enriched, WBPaper00026980; WBPaper00028802; WBPaper00037950; 2 more
- rab-14: WBPaper00037661
- clec-160: enriched, WBPaper00037950; WBPaper00049334; WBPaper00050990; 1 more | partial, WBPaper00054897
- W10G11.19: enriched, WBPaper00037950; WBPaper00050990; WBPaper00051039; 1 more
- tfg-1: WBPaper00038310
- ins-18: WBPaper00004623; WBPaper00053546 | partial, WBPaper00042184
- aqp-3: WBPaper00029039
- F37C12.10: enriched, WBPaper00037950; WBPaper00040985; WBPaper00051039; 1 more
- tyra-3: WBPaper00006525; WBPaper00057246 | enriched, WBPaper00029359
- dsc-4: WBPaper00006232 | enriched, WBPaper00026980; WBPaper00037950; WBPaper00049334; 3 more
- prps-1: WBPaper00006525; WBPaper00056826 | enriched, WBPaper00029359
- pbo-1: WBPaper00040129 | enriched, WBPaper00037950; WBPaper00049334; WBPaper00051039; 1 more
- chup-1: WBPaper00006525; WBPaper00025129; WBPaper00040950 | enriched, WBPaper00040985
- cpt-2: WBPaper00006525 | enriched, WBPaper00029359; WBPaper00037950
- acs-3: WBPaper00037667
- acs-22: WBPaper00035868 | enriched, WBPaper00026980; WBPaper00037950; WBPaper00051039; 1 more
- exoc-7: WBPaper00040841
- F49E2.2: enriched, WBPaper00026980; WBPaper00037950; WBPaper00040985; 2 more
- ins-39: WBPaper00042184
- cyp-13A7: WBPaper00031939 | enriched, WBPaper00049334
- dhcr-24: WBPaper00059836 | enriched, WBPaper00026980; WBPaper00037950
- ugt-53: enriched, WBPaper00037950; WBPaper00050990; WBPaper00051039; 1 more
- C35E7.4: WBPaper00027076
- abt-5: WBPaper00006525 | partial, WBPaper00024561
- gst-33: WBPaper00006525 | enriched, WBPaper00029359; WBPaper00049334; WBPaper00051245
- Y25C1A.13: WBPaper00006525 | enriched, WBPaper00026980; WBPaper00029359; WBPaper00037950
- plst-1: WBPaper00051087
- C08E3.13: WBPaper00003859 | enriched, WBPaper00065841
- hgo-1: WBPaper00006525; WBPaper00031468; WBPaper00041915 | enriched, WBPaper00029359; WBPaper00051039
- nhr-162: enriched, WBPaper00037950; WBPaper00046338; WBPaper00050990
- rgba-1: WBPaper00053333 | enriched, WBPaper00050990
- sta-1: WBPaper00006525; WBPaper00028315; WBPaper00029055 | enriched, WBPaper00046338; WBPaper00051245
- mxl-2: WBPaper00031002
- daf-18: WBPaper00026795; WBPaper00061699
- R07E5.7: WBPaper00006525; WBPaper00038444 | enriched, WBPaper00026980
- ags-3: WBPaper00006525; WBPaper00006194
- Y42G9A.3: WBPaper00006525 | enriched, WBPaper00026980; WBPaper00029359
- igcm-1 (B-cell receptor CD22-like): enriched, WBPaper00029359 | partial, WBPaper00006525
- ins-5 (Putative insulin-like peptide beta-type 6): WBPaper00045617 | partial, WBPaper00042184
- ztf-1: WBPaper00027683 | enriched, WBPaper00050990
- epg-4: WBPaper00036384; WBPaper00056905 | enriched, WBPaper00026980
- ttc-17 (TPR_REGION domain-containing protein): WBPaper00061536
- rpom-1: WBPaper00056936
- nlt-1: enriched, WBPaper00026980; WBPaper00037950; WBPaper00049334; 1 more
- C05C12.4: enriched, WBPaper00026980; WBPaper00037950; WBPaper00049334; 2 more
- rnt-1: WBPaper00006525; WBPaper00005040; WBPaper00040732 | enriched, WBPaper00029359
- pfd-1: WBPaper00006525; WBPaper00038444 | enriched, WBPaper00026980; WBPaper00040985
- aat-6: WBPaper00041455 | enriched, WBPaper00037950; WBPaper00040985; WBPaper00050990; 1 more
- unc-108: WBPaper00006525; WBPaper00031498; WBPaper00031829 | partial, WBPaper00031470
- nhr-28: WBPaper00003754; WBPaper00029055 | enriched, WBPaper00046338
- C05B5.5: enriched, WBPaper00037950; WBPaper00049334; WBPaper00050990; 1 more
- lam-3: WBPaper00006014 | enriched, WBPaper00037950
- nuo-6: WBPaper00036109 | enriched, WBPaper00026980
- EEED8.2: WBPaper00031914; WBPaper00031915 | enriched, WBPaper00037950
- znf-622: WBPaper00041419 | enriched, WBPaper00026980
- nhr-114: WBPaper00006194; WBPaper00042194 | enriched, WBPaper00046338; WBPaper00051039
- ngp-1: WBPaper00006525 | enriched, WBPaper00026980; WBPaper00037950
- galt-1: WBPaper00035404 | enriched, WBPaper00037950; WBPaper00051039; WBPaper00061340
- R53.5: WBPaper00006525; WBPaper00029055 | enriched, WBPaper00029359
- catp-7: WBPaper00053837 | enriched, WBPaper00051039
- C08F11.13: enriched, WBPaper00037950; WBPaper00049334; WBPaper00051039; 1 more
- grl-19: WBPaper00006525; WBPaper00028754
- lpr-3: WBPaper00052963 | enriched, WBPaper00049334
- mau-8: WBPaper00027195
- emc-2: WBPaper00006525; WBPaper00038444 | enriched, WBPaper00026980
- hsp-6: WBPaper00006525; WBPaper00052970
- uba-1: WBPaper00006525; WBPaper00027076
- irg-5: WBPaper00048645 | enriched, WBPaper00037950; WBPaper00065841
- stim-1: WBPaper00028479 | enriched, WBPaper00037950
- ins-35: WBPaper00045617; WBPaper00049183 | enriched, WBPaper00037950; WBPaper00040985 | partial, WBPaper00042184
- clec-10: enriched, WBPaper00026980; WBPaper00037950; WBPaper00049334; 2 more
- C08E8.4: enriched, WBPaper00037950; WBPaper00049334; WBPaper00050990; 1 more
- gnrr-1: WBPaper00028848 | enriched, WBPaper00050990
- agns-1: enriched, WBPaper00026980; WBPaper00037950; WBPaper00049334; 2 more
- hid-1: WBPaper00037804
- vig-1: WBPaper00006525; WBPaper00032200
- F42A10.9 (Gamma-glutamylcyclotransferase family protein): enriched, WBPaper00037950; WBPaper00051039; WBPaper00051245
- sma-10: WBPaper00006525; WBPaper00040470; WBPaper00041915 | enriched, WBPaper00040985; WBPaper00051039
- chn-1: WBPaper00006537
- erm-1: WBPaper00059887 | enriched, WBPaper00037950
- drr-1: enriched, WBPaper00026980; WBPaper00037950; WBPaper00049334; 3 more
- kel-8: WBPaper00042074 | enriched, WBPaper00049334; WBPaper00051039
- wwp-1: WBPaper00006525; WBPaper00026667
- C16D9.4: enriched, WBPaper00037950; WBPaper00049334; WBPaper00050990; 1 more
- slc-36.2: enriched, WBPaper00037950; WBPaper00049334; WBPaper00051039; 1 more
- ins-11: WBPaper00053664 | enriched, WBPaper00037950; WBPaper00040985 | partial, WBPaper00042184

Identifier: WBbt:0005772
Parent terms: is a organ; part of digestive tract; part of alimentary system
Child terms with annotated genes: intestinal lumen (1); intestinal cell (612); intestinal muscle (930)
